Organism: Homo sapiens
Source: ChEA3, ENCODE ChIP-seq library
Content: genes bound by the factor in one ENCODE ChIP-seq experiment

Putative targets (2162):
CENPU CASP3 PLA2G15 ZNF644 ID4 THOP1 E2F6 UGT8 METAP2 ADSS1 ANXA3 PFDN2 RFC2 HCG25 DCP1B AURKAIP1 SLC12A2 ITFG1 MIR3124 PLAGL2 RRAGC KCTD12 ATG16L1 COQ9 UCHL3
GCOM1 CASP9 CKS2 ZNHIT2 TAF3 EEIG1 ZNF470 BRAF ACTR2 SANBR AHCY PLPPR5 PAQR8 RAN VAV2 OLMALINC BTBD2 UBA52 HNRNPL ABI2 TMEM50B ICOSLG PMPCA RMI2 TOR1B
AEN DYNLT2 SLC66A1 ACIN1 CCDC57 PLBD2 MIR203A EDC4 ACTRT3 CAMKMT C1QL4 RNF168 ERLEC1 STRIP1 TBL1XR1 LGMN RLF SCAP KLF3 TNC PLPP4 LSG1 SNTG2 INCENP CD164
ZNF76 AKIRIN2 FYCO1 TMT1B SPTAN1 KLF5 SLC39A8 RIC8B PABPC1L PGD KDELR3 CHGB RBM25 IGFBP7 JRK TTC3 LAMC1 BTBD6 BLMH MLLT10 POU3F1 VPS13A ZNF649 CELF6 ELP2
MIR132 NFXL1 ARRDC4 PDE4A MIR636 TNIK CARD8-AS1 XPO6 AP3S1 AHI1-DT ZBTB37 HLCS ADGRG6 BAGE PIGP PDLIM7 MINDY2 ZFP69 RDX TGFBRAP1 ETV3 MTFMT PIP5KL1 CIRBP GMPR
RAB8A EIF1B TIPE1 CTHRC1 HMGCR TMEM208 RAB36 SFXN2 PALD1 PLD2 DNAJC22 SLC16A10 SURF2 ZNF384 LYSMD3 RIMKLB EGFLAM BAGE5 OTUD7B LENG8 LRRC20 KIAA0753 MAK16 GABRD OSBPL8
MIR1292 CD2BP2 PPP1R3F ZNF141 AIDA SSTR3 DUSP5 TMEM79 DNAJC28 BYSL SFMBT1 EXT1 PNMA1 BACH2 YWHAE SCARB2 FBXW5 TSEN54 CLMN LRRC75A BPNT2 ATP5PO KIAA0513 SNAPIN GPR176
CAMK2N2 VPS13B PSMD8 LGALSL SNX18 KLHDC8A HNRNPDL ORAI2 DIAPH1 ACO1 SOWAHC JPH1 NAPA CARD10 NTHL1 DAP MRPL55 ACAP3 MIEF1 MIR663A MPC1 ATXN2L RPS11 TAF6L PTPN21
NME3 KRAS CALM1 LEMD2 FRS3 ATP5PD ZNF140 STX18 LRP6 ZNF768 ITGA2 THAP12 NPHP3-AS1 TXNDC17 KIF13B ZNF8 SVOP FAM86FP SLCO4C1 KNL1 EPHB1 EID2 UBE3B KDM7A RAI14
SERP1 MBTPS1 TIMM21 SERTAD2 COG1 RAPGEF3 MANF CENPQ HOOK1 SAFB2 TMED10 COL9A2 MPHOSPH10 SPTBN5 POR UQCRC1 AHCYL1 DBF4B MKI67 DOCK9 DMWD SLC27A2 SYTL2 B3GALNT2 TRA2B
TNFSF12-TNFSF13 CHTOP REEP5 NIT1 NRARP TSPAN17 HSPE1-MOB4 ATP6V0A1 LCLAT1 LINC00336 CCM2 TADA3 TSC22D2 ZNF653 FUS ENTPD8 RNASEK SIX5 ZNF542P TRAIP TRAM2 FOXN2 EIF5 RBM20 PNKD
ZFAND3 DHX35 GATAD2B SLC39A9 KAT6A ZNF639 JUNB MCRIP1 REL-DT TRAPPC8 CIAO1 CHD1L EMC9 NRG4 MNT AP2M1 SNAI3 STUB1 CCDC85C PGM2 DLX2 VPS45 RPS3A CMAS LRIF1
FEM1A SYBU SPOCD1 USF1 ZFAND4 MEX3B TAF1C EPS8L1 NOM1 HNRNPK MICU1 VPS26A MTSS2 MIGA1 SUMO3 SFT2D1 RASSF7 DAP3 ING2 FAM131A CRADD H6PD BZW1 LMTK2 WASF1
MIR760 TIMM22 AMZ2P1 NDUFS6 MASTL LRRIQ3 RBKS PEX13 BAGE4 CPSF3 FGFRL1 ZBTB17 ECI2 ANKEF1 SF3A2 RAI2 NUDT14 SRXN1 ARF3 CPEB3 PSMB5 DGKQ GNG5 PLPBP UBXN1
DYNC2I2 CDCA4 WDR1 TTC31 CTSB ZNF524 WTIP POLR1C RAP1GDS1 KDM4B COXFA4 FBXO16 CAPS2 ELL3 TBC1D2B PIMREG MIR4515 KCTD11 MCMBP CARMIL1 CACNA1H TDRD7 NFAT5 TMBIM6 PGGHG
GPATCH8 NBPF1 FBXO31 HNRNPA0 PDPK1 MIR1538 AGA KLHL22 ACP1 CDK19 HDHD5-AS1 OTUD1 IPO8 KDM1A MIRLET7BHG WNT7A NKIRAS2 SLC35E4 GLI4 ARFRP1 AFTPH USP43 WDR13 TRAF3IP2-AS1 DCAF11
ARFGEF2 ZDHHC16 NINJ1 TRIB1 ZNHIT1 ARMC9 DNLZ PIGU PJVK EDEM2 PIP5K1C RHOBTB3 DUSP28 TNKS2 OAZ1 PRDM5 MEAF6 IMPACT AMOTL2 TTC33 FGF22 CLTC CYLD PLXNA3 MCRIP2
TBCD COL2A1 PRKAG2 TSPAN4 HECTD2 WNT11 NIPAL2 SCYL3 LIG1 CXCL16 ALKBH1 KYAT1 CRABP2 GPR27 SENP6 ZNF584 DNAJA1 LONP2 CTDNEP1 ACTN1 ARHGEF26-AS1 RAD21 IQCC HEBP2 BNIP2
ZNF318 POLR2L BCL7C CNOT2 IFT88 KLC2 PTGES2 TSC2 LPCAT3 CDC25B VAPA GABPA KDM2A ZNF341 ATP5MF LMBR1 TMEM52 RAB7A FOXM1 KCTD10 SLC4A3 ZCCHC9 TRIM45 DCXR POLH
NYAP1 ST6GAL2 NCDN RNASEH1 HAX1 YAF2 MAP3K6 DYNLRB1 USP37 BNIP3 TTLL11 AFF4 MARCHF5 TECPR1 EIF2A HNRNPF ALKBH4 CHAMP1 WDR27 ZNF410 ARHGEF37 CTNNB1 FAM168B RBFOX2 AMOTL1
ERLIN1 MRC2 DTNB CPLX3 SOCS4 VAX2 MRPL50 ATP11B CYB561D1 ZBTB1 CSAD MPP2 TBL2 AMD1 LRRC56 USP32 RSPRY1 PTK2 B4GALT1 CDC26 NRGN AGFG2 CRY2 NCKAP5L TARS3
EPHA1 RPRML DNAJC27-AS1 MINPP1 MAK GOLPH3 ENTREP1 HABP4 NRF1 QRICH1 FBXO15 RUSC2 HNRNPLL ZNF785 PANK4 JMJD1C NECAB2 ALG11 GAS2L3 DHX38 SLC50A1 ERF EPCAM METTL3 DEPDC4
EXOSC9 ECSIT PCBD2 VPS13C PARP4 ATP8A1 FNDC3B HEY2 RNF139 CIBAR2 PLXNB1 LHX4 GGA1 TESMIN CSRNP2 RGS10 ZNF280C AP4E1 NINL FAM120AOS DENR EEF1A1 ZIC2 PCM1 UIMC1
PPP3R1 NR2C2 ARAP2 MFN2 KLF6 CCNJL IPPK EFNA3 EPAS1 EXD3 PIGM TMEM134 CHRAC1 POFUT2 SIN3B FANCA SHARPIN ZNF688 ANGEL1 SNORA78 GLDC ZNF571 SAMD8 EIF4G1 TUT4
SPINT1 NEK5 CNEP1R1 DENND1B FRAT1 SNX10 POGLUT1 B3GALT4 LRRC14 AKR7A2 EIF4G2 AHI1 SCMH1 DEGS1 KISS1R PPCS SHTN1 MAP1LC3B FUZ THYN1 EEA1 IGBP1 SECISBP2 KIFC3 NOS1AP
GOLGA7B ZNF764 NKX2-5 PUSL1 SHOX2 KDSR KCNMB4 TMEM120A LIPT1 DCBLD2 CCDC71 RNF145 RASL10B RAB33B POFUT1 BLOC1S5 AUH IRF5 MSTO1 PLEKHG3 UBE2I RAB34 AGO3 RELB RRP1
CSNK1G1 FZD5 PRR14L CCDC142 ATRN RNASET2 FRMD6-AS1 MED20 SLC25A5-AS1 PYCR1 CORO2A MED10 ZNF613 GNPAT LENG1 SRRM1 TBC1D17 HACD1 FAHD1 ST3GAL6 FBXO45 ENTPD6 U2AF1 SNAI1 DUSP23
CDNF YTHDF1 MZT2B PAQR4 DIP2A PRKRA FKBP1A-SDCBP2 SLCO4A1 PHF14 TBL3 KIAA0319L KBTBD2 SLC35E1 MYO9A PIGX SLC35A1 ATG12 GPR153 THOC1 SLC7A1 RPL26 DNAL4 ZNF615 MIR3610 YWHAQ
PSCA MBLAC2 ZNF395 LRRC8A MTAP NDRG3 BTBD1 PGP SLC11A2 CIPC C2CD3 ADAR MRPL23 CNN3 TOR1A DENND2C CYFIP1 TSTD2 WDHD1 SLIRP PRUNE2 PRKCB EPS8L2 PSEN2 CAND1
RPL7A MEF2A CEP72 MMUT CBX8 SUSD3 FARP2 KPNB1 ZNF57 NUP133 PPP2R3A TMED9 TPT1 ATP2A2 FYTTD1 PRIMPOL SMIM10L2A DDIT4 CNBP TMEM87B CNPY4 LITAF ST6GALNAC2 MTTP ARID4B
CLDN3 DCUN1D2 COXFA4L2 MLF2 ABLIM2 PRADC1 STAG1 NACA PDP1 MYZAP PPM1J SGMS2 ANKZF1 WSB2 NUCLEOLIN DARS2 DMTF1 KDM1B DCAF8 TMEM198B LUC7L BCAS4 CENPW SMG5 CNOT9
TUT7 CCNK MIR3180-5 DISP2 ODF2L RAB20 GAS5 AIG1 REL DSTYK ACTR10 PKP2 GCN1 ESPL1 DBF4 THAP4 ARPC4 ITPKA ZNF33A AP1S3 CIB1 FCHSD2 MIR4530 CDS1 NEDD4
DR1 PRKAA1 AKAP11 PSME3IP1 PLAAT1 VPS18 SBNO2 PUDP SAMM50 RBM27 UTP4 EMP2 SF1 TM9SF2 RER1 MRPL51 DHRS13 RCOR1 STAU2 SEC62 SREBF2 SHROOM1 MAPK6 MAFB CIBAR1
NUMB CCDC62 CPLANE2 KIF15 ENPP5 GOLGA7 GTF2H5 NUP188 H3P6 RABEPK PCIF1 ERCC5 MED22 DCAF10 NDUFB5 EHBP1L1 ZNF34 HYOU1 AKT1S1 DOK1 NCBP1 FAM3C UBR5 RPS2 NIPSNAP1
CASD1 REEP2 SYNCRIP UAP1 POC1A RIF1 RPLP2 MYL5 MPC2 SERTAD1 CLP1 COL6A4P1 GOLT1A NTN1 UBC CX3CL1 TFRC STARD9 FBXL14 METAP1 CNNM3 TBK1 FAM168A FAN1 ELOVL2
MRPL38 SS18 ADGRE5 PLIN5 COX5B PPP2R5A EXOSC8 SCARNA2 MRPS28 MIR3188 DENND4A MTDH GPR107 FNDC4 MVB12A TWSG1 SLC16A6 ANKRD28 CDKN1B DNAJC14 ECH1 TPP2 CIBAR1-DT RNF24 ZNF354B
FRMD3 LRRC41 COPS7B PLXND1 SEL1L3 PLOD3 MEX3C ACTN2 ARPC5L WTAP TRNT1 UBE2L3 REEP6 ARPC5 SETD3 UNKL OBI1 CBX2 ACRBP SPATA24 CYP46A1 FKBP1A MND1 SLC25A15 MACROD1
AKT2 TDRKH FBXO9 TCP11L1 ABCC5 ADRM1 IDS PLAUR MAML3 MMAA ERC1 ATP13A1 SIGIRR ACAD9 ZNF585A MRPL40 PRKN FMNL3 GANAB FARSA SLC25A53 TUBB4B MRTO4 OCEL1 RAB6B
DNAJB12 INO80E RASAL1 JADE3 ALOX5 PCK2 ZC3H15 TOMM70 SMAD3 UFSP2 HNRNPH3 ATP1A1 RPRD1B FHL3 SSH3 BOK-AS1 EZH2 WDR6 MAPK1IP1L HMG20B EPC1 RMRP ZNF837 BEAN1 SLF2
SERPINB9 UBE2V2 CLK1 ITGB8 DDX43 LRRC1 ARVCF PLD1 ENTPD2 HSPE1 PNKP TGFB1 MRTFB MIR4632 BTBD9 RHBDD2 RBM39 ZDHHC17 KIAA1143 MOV10L1 PPM1B DCBLD1 MYLK-AS1 MPDU1 SSR3
INKA2 RASGEF1B TTI1 PHLDA1 SP2 SLC68A1 UBE2W DNAJC27 ZNF577 POLE4 SLAIN2 XPO5 FBXO36 ZFYVE27 TMEM150A GAN GUK1 SSX2IP PRPF40B ZCCHC3 ZNF300 ADAM17 STX10 ARL16 SURF1
CXXC1 PLEKHJ1 NHSL3 OMA1 WDR59 RRM2B PDGFA PKD2 STMN3 ZDHHC8BP DICER1-AS1 AVPI1 POLA1 CDK5RAP2 ANKRD50 RUBCN ZNF189 TMED7 TMEM201 RAD52 CLYBL KCNB2 RABEP1 TGFBR2 DZIP1L
UBE2Z HINFP DHCR7 TUBA1C BLOC1S5-TXNDC5 GLRX3 PRR14 PNRC1 THRAP3 ARHGEF26 POLR3G TSLIG3C HCFC1 DEPDC5 ISL2 FARS2 DNAJC2 FMNL2 PCBP2 ZDHHC12 MTNR1A ATP6V0A2 CCT4 KEAP1 PIP4K2B
RNF121 ADAMTS5 ST14 TERT PTPRS MAOB RPL35 TEX2 ATG9A FAM234A CEP112 GAREM1 SYNJ1 UBFD1 STK10 ZNF816-ZNF321P GBE1 GJA3 SAFB RICTOR B4GALT4 CCDC124 KCNQ1 MARCHF10 ANKRD63
TFPI2 PHETA1 MANEAL DIPK1A FRG1 ZNF664 RASA2 CTDSPL GPR157 TMOD2 PARD6B CDC42BPA SNHG4 RFX2 NCAPH2 LAP3 CARS2 KCTD2 ACADVL STK39 RUFY1 UNC119B CIAPIN1 BCDIN3D UACA
PACS1 HMGCL SYNJ2 AGO1 SH3BP5L BAG5 THNSL1 ATG4B ZFP1 C2CD5 PXYLP1 KRT10-AS1 ALMS1 PALS2 SP1 CNNM2 SLC52A2 CERS5 ZNF706 UBE2E3 CBX3 PCLO SPAG7 MSTO2P FOXO3
TRPV4 ATP5MK KLF13 NUMBL TXLNA APLP2 NANOS1 THAP2 TRADD RAB6A PDSS1 MIR4497 SLC9D1 CAHM ARRB2 GFPT1 XRCC2 CD302 SLC9A2 PXDC1 DONSON DKKL1 TAF5 MAT2A ZBTB11
ZNF484 P4HTM ZMYND12 GLT8D1 NUCB2 RWDD3 CCDC107 ZYX RTTN BCKDK ARHGEF10 MIR212 BRIX1 MALT1 ACTG1 LSS ALG12 ZNF671 ZNF276 SYT5 PNISR OCLN NOL11 TMEM147 NFE2L2
NOD1 CBFB RSBN1 PXMP2 EMD CD59 RPL13AP5 OSGEP MAF1 APOM CUX1 CEP63 RAPGEF4 NEURL1 CASP2 HADHA GCLM MIR632 SSH1 RANBP1 ARF5 TRMT13 UGDH MIR4651 SMC5
ST3GAL5 PPP2R5D SMAGP UBL3 ING4 CPOX CPEB1 C8G EXOC2 WIPF2 SDF4 TOM1 PRIM1 SFSWAP WBP2 RASEF MAN1A1 MAN1A2 SNHG9 CEP131 WFDC2 BMPR2 EXD2 AGAP3 ZSWIM4
UBXN2B NFYC CCDC40 RNFT1 MED9 BAGE2 PEX10 CCNT1 TMEM184A UBALD1 INAFM1 TRMT2A NME1 USP42 DCAF7 RCAN1 SPRYD4 FRS2 FAM110C TMX4 PTP4A1 BROX ACP2 NAB1 RSPH3
ASCL2 HACD2 MBD5 MYO9B DRC1 RNASEH1-DT GGPS1 KCNQ3 CHRNB4 SSBP3 TRIM2 SCN8A GPC1 APEX1 TRIM37 GHITM DICER1 CDC45 LDLRAD3 ZNRF1 EZR NXNL2 MOB3C PHKB PCNT
NOP56 TMEM127 COPS7A DGKZ PLAGL1 JDP2 RANBP3 SUN2 CORO1C APRT SMCHD1 PTPRE NEO1 COX5A GXYLT1 CARD8 STX18-AS1 NT5C2 PSMC5 NRCAM CRTC1 N4BP2L1 NPHP3-ACAD11 UBE2Q1 NOLC1
QTGAL WDR53 ZNF326 SKIL IDUA MIR639 ITPK1 ST6GALNAC6 GGCT TSTD1 SH3BGR TBC1D5 KCNK5 RPP38 ODAD3 UFD1 USE1 SMPD2 RAPGEF6 ZNF175 ZNF48 CYB561 PPFIA3 RNF114 B4GALNT3
ITGB1BP1 SGMS1 TENT5C STAT1 ATF1 UBXN7 TNFRSF12A MAPK1 ATP9B NDUFAB1 NDUFV3 PKD1 DRC4 EEPD1 TCAF1 AFAP1L2 LRRC27 ATAD2 ZC3H4 ZC2HC1A CRIP2 LBH RASSF3 TOPORS ZNF180
RIN1 RTKN SRD5A1 KIF22 CBX4 WASF3 SNRNP70 TMCC2 BMI1 KANK2 WDR7 SERPINB1 TEX10 PHIP DNAJA2 SERF2 BPHL REV1 ARRDC1 GEMIN8P4 NOL7 ARPC4-TTLL3 IMP4 ZDHHC23 HGSNAT
ZNF321P IL13RA1 LRRC8B HUS1 UGCG DPAGT1 ARFGAP3 OSBPL10 MARK3 PCDH9 PCCA TM9SF4 PRKCD SEMA3C SLC30A7 GATA6 METTL21A SEC22C RNF32 MELTF-AS1 ACE ZGPAT KLF2 PJA2 THRB
SPCS1 PAXBP1-AS1 PDIA4 USO1 AMZ2 SLC36A4 RNPEPL1 CLCF1 LRPPRC ARHGAP26 HAGH PDCD7 FGFR2 CERS6 HIRIP3 ATPAF1 PPP2R5C ZBTB42 RAB38 SUPT5H ATF7IP PPP1R13B ASB1 MAP2 SLC9A7P1
KHDRBS1 VMA22 RTL6 SEPTIN5 FRAT2 PHF13 SLC25A6 CENPN LONRF2 GMDS TMEM38A FBXL6 SRSF10 COA8 CAMSAP1 MIR2110 TPGS1 RERE GRHL1 USP22 CDC42BPG ERH REPIN1 ACAD8 TUBB6
ERGIC3 FAM86EP PKMYT1 MORN1 NME6 GLTP ZNF575 USP12 AAMP SIRT5 RNF126 GTF2B CKAP2L EPC2 MED8 TMEM126A NPHP3 METTL16 SYT12 NELFA THBS1 DNAJC21 TIMP1 POLR1E NAGA
ZCCHC24 FBXW4 HHEX FTSJ3 CEBPA RPS24 BAGE3 NAF1 ELOVL4 FUT4 LAD1 DUSP2 PEX5 ENTR1 MRPL47 KBTBD6 ESYT2 PTPN11 HSPA8 HGS PANK3 PDXK DNAJC7 RMI1 FAM47E
GLS2 ETV4 CCND3 CHTF8 DNAH14 FBXW11 CAPN7 RCCD1 GPRC5C CCNI SYDE2 PLCXD1 ASB3 ARHGAP42 ORC5 TNFAIP1 EARS2 ABCD3 BRK1 SEMA4F NEDD4L MSH2 SLC25A25 CSNK1A1 PPP6R1
DNALI1 UBE2Q2P1 CLPX RBBP7 MXRA7 RING1 OSBPL2 RNF4 WWTR1-AS1 CREM ACCS TUBA1B MIR4767 HAUS8 RNH1 TBC1D2 COBL FGFR1 HNRNPD SLC7A2 PARP1 NOTCH3 BRCC3 WASL CLIP4
B3GALT6 TSN CRELD2 GADD45G TMCC3 JPX HOXB9 CDC73 HMGA1 ERN1 PTPN3 GTF2E2 CEP19 CHURC1-FNTB YWHAG SLC66A2 HMGA2 DRG2 USF3 SERAC1 RBFA HSPA4L CAMTA1 ANXA7 WRNIP1
PAK4 PTBP1 TPMT SUMO2 WDR48 FDX1 TMCC1 SMURF2 SNAPC2 CEMIP2 DENND6B ANKRD37 DCTD SIRT3 CDK13 HNRNPUL2 LRRC46 SEPTIN7 STK26 OXSR1 MTCP1 KLK13 PLEKHO1 TMEM131L ZCCHC12
CDKN2AIP MIPEP KBTBD11 KLF16 NOCT FNIP1 DOCK4 HEY1 PSMD13 PRTG PDIA6 ZDHHC21 ARC AK8 TIMM17A ZNF592 GM2A PDSS2 MCEE MAP3K1 CHRM1 SLCO2A1 HADHB CENPL INTS4
HERPUD1 SLC25A4 LYSMD2 MYL9 SLC25A42 ATP6V0D1 COIL VMA21 HNRNPUL2-BSCL2 TJP1 FPGT TULP3 ACTL6B TMPO FKBP2 ATE1 ZFP37 S100A13 SLC36A1 HP1BP3 FBXL4 GSN GGNBP2 INTS1 RASSF8
PTBP2 MSMO1 ARL3 PDCD11 TMED7-TICAM2 NAPEPLD CPLX2 DBNDD2 YIPF3 MNMIP1 FBXO17 PHAX PRELID3A ZNF350 LRCH3 SYN1 ACSL4 POLG ALDH3A2 KCNJ11 DDX50 MDK ATP6V1C1 DYNC1I1 NUDT3
GRB10 SLC37A4 GNPTG ESPN YEATS2 ZNF761 USP13 RGL1 FLVCR1-DT CCDC92 CHURC1 ZNF800 NEIL2 N4BP1 SSBP2 APOLD1 PRKCSH SH3GL3 CASP7 HNRNPUL1 VWA5B2 NUP107 BTF3L4 ZNF207 MCM3AP-AS1
LMNB1 EXOSC1 YPEL2 SNRPA1 PREPL TIMCC RHOT2 SNX5 DNAJC11 XKRX MED14 MRPL10 CSTB BMP8B PAK1 EIF4E3 RBX1 ORAI1 SMYD5 NPM3 PABPC1 DPY19L1 RRM1 FNTA COLGALT1
SLC29A2 IER2 PNPLA6 CXCL3 THAP1 SPRY2 ARMC7 SERGEF RXRA SZT2 UBA2 WBP4 POLE3 ELK1 CBL LRRC75B ZC3H18 MXD3 PACSIN2 RAPH1 PPIL6 FPGT-TNNI3K N4BP2 INO80 CRK
STRADA CD151 TRRAP CCDC6 USH1G GOT1 MIB2 CCNA1 BABAM2 MAN2A1 SETX MEPCE TOP2B NME1-NME2 PTMS GRK4 SRCAP RAB40C GTPBP10 BHLHE40 UPF3A MIR3917 KTN1-AS1 FBXO10 PRPF4
PRDM15 LYNX1 IFT20 LYRM4 SCCPDH ZMIZ2 KBTBD7 USP3 PWP2 PTCH1 MBD4 POFUT4 MRPL20 SQLE ZNF614 DCAF6 DNAAF1 ILF3 RELT HSDL1 PTP4A2 CCDC97 CAMLG ARHGAP12 CSTF3
ZNF740 SNRPD3 ANKMY2 UBL4A OGDHL TMEM222 LSM14B CD58 NAA16 ANAPC13 FAF1 GCH1 SELENOW KLHL8 SLC30A6 FBXO38 CNTNAP2 APC2 FAM20B SIRT1 ZNF432 VPS37B HSP90AB1 PPME1 SNX11
ZNF3 ZNF280D TGFBR1 CLASP2 ZNF335 DAGLA IREB2 ZC3H14 ZNF860 TNFSF12 CDK20 ME1 TECR DYRK3 BZW2 COL23A1 GJB3 BRPF3 SEMA6A RAD1 RUNDC3A PRICKLE1 DUSP22 SLC25A40 NTAN1
PREP STRN LNP1 MCOLN3 ZFP62 NADK2 MICU3 YTHDF2 RPL13A NOXA1 KCTD17 DPH1 TMEM131 PANK2 GCSH CPEB4 KLF14 SEC23IP EPB41L2 DCLK2 HADH CHKA MTMR4 CLUH WRAP73
TTC7A TEF SMARCD2 SLC44A3 KLF10 ANXA5 GNS ICE1 ANKRD54 OSBPL6 GBA1LP CREB1 HSD17B4 ATP5MC1 RUNDC3B BRWD1 RNF216P1 GLYCTK CDK10 TSGA10 ARHGDIA CISD3 SPTSSA GPRIN3 SMARCA5
SCD5 JUND ENOPH1 LAMP1 LINC00265 LASP1 ZNF816 UBE2A FLVCR1 PLEKHA4 RAD21-AS1 RALY ZCWPW1 USP31 GRINA ZNF33B FUBP3 RECQL4 CMC4 OSBPL11 GOLIM4 FERMT2 ZFP14 WNT1 B3GNT9
ARL4A POLA2 LCMT1 DIDO1 SNX30 UBP1 PLEKHF2 SULT1A2 DDX59 DERL3 PCYT2 ARPC1B CHIC2 CREB3L2 SUPT4H1 NSUN2 ZNF786 GPR137B ZNF280B KCTD13 ALKBH6 UBE2Q2 ZMYND15 ARNT2 HSPD1
CHMP4B PAPSS1 ZNF747 DLL4 SLC12A2-DT ARL1 TRIM15 CERCAM FBXL9P ZBTB34 UXS1 TMPRSS2 SACK1H GPKOW SLC39A6 TMEM9B HIBADH ARRDC2 MAPT FBXL8 KPNA1 SEH1L FGF9 ATP6V1G1 LRWD1
RAD23B GAPDH PIK3R1 RPL34 TMEM161B PDE12 CPSF1 TUBB2A MIS18A HMGN1 CPPED1 PGAM5 PTGER2 DOLK TP53I11 PTGR1 IL4R MFSD11 HPSE CD63 IFT122 ZNF160 UNC80 TMEM74 MIR658
ICAM5 TXN DDX20 MRPS33 POLE PIEZO1 AK4 NKTR SDCBP PDHB TMEM181 TP73 DDX5 MICU2 NAA35 YES1 RPAP3 PRDX2 MACROD2 ING5 ZNF517 DYNC1LI1 RNF19A IFT140 NPLOC4
PLIN3 CXADR DAAM1 SPPL3 ALDH5A1 ERCC6L2-AS1 ANKRD26 PPARD WDFY2 CEP57 ACBD7 FGF18 MGST3 CAPZA2 SMPD1 BBIP1 ARFGAP2 SMARCD3 KLF11 MFSD6L SPIN1 GNPNAT1 PRKACA MATR3 PCSK4
SEPTIN10 CCDC3 AEBP2 GAPVD1 MEF2D NOP53 KDM5C UBR3 EMC1 ASPNAT USP27X DLG4 DYNC2I1 CAPRIN2 ZNF652 VPS37C MIR762 HSPA4 PSIP1 G3BP2 PRKCA PDCD1 ZNF277 BAIAP2 PPFIA1
UQCRH GALNT2 TLCD3A USP4 FANCC JAGN1 YY1AP1 RFX1 SEPTIN11 GPR137C ST3GAL3 ARHGEF17 FIGNL1 ZBTB33 MCIDAS KAT7 TRIP12 WDR41 HSPA14 CAT SLC9A8 EIF1B-AS1 PRPSAP1 DRAP1 PTPN1
PPP3CB LCOR TTC21B TRMT10A WDR55 CCNT2 LTBP2 SASS6 MFGE8 ZDHHC2 ACADM ZFC3H1 H3-3A MIF4GD DOP1A HEYL KTN1 DEDD NISCH TTPAL ATP5ME ATP5MF-PTCD1 PITPNA STARD4 MALAT1
CCNO FBXL19-AS1 B3GNT4 SLC25A37 RC3H2 HES4 ACTL6A MIR596 WDSUB1 FOXJ1 ERICH1 STMN1

Experiment (factor, cell type, genome): EGR1 ECC1 HG19
